# minor groove of adenine-thymine-rich DNA binding

Organism: Drosophila melanogaster
Source: Gene Ontology annotations
Aspect: molecular function
Evidence codes: IDA direct assay; IEA electronic annotation

Binding to a DNA structure formed by the minor groove of adenine-thymine-rich DNA regions. Examples of proteins having this function are AT-rich interaction domain (ARID)-containing proteins.

Genes annotated directly (4):
- bab1 (bric a brac 1): enables, IDA PMID:12954775; IEA
- bab2 (bric a brac 2): enables, IDA PMID:12954775; IEA
- D1 (D1 chromosomal protein): enables, IDA PMID:6818540
- HmgD (High mobility group protein D): enables, IDA PMID:7720717

Identifier: GO:0003680
Synonyms: AT binding; AT DNA binding; AT-rich DNA binding
Parent terms: is a DNA secondary structure binding
